phagocytic vesicle (GO:0045335)
Caenorhabditis elegans, WormEnrichr library GO Cellular Component GeneRIF

Set type: genes linked to the term through PubMed papers that mention both

Genes (27):
- rab-7 (Ras-related protein Rab-7a)
- gop-1 (Protein CLEC16A homolog)
- arl-8 (ADP-ribosylation factor-like protein 8B)
- phb-2 (Mitochondrial prohibitin complex protein 2)
- atg-18 (Autophagy-related protein 18)
- vps-39 (CNH domain-containing protein;Vacuolar protein sorting-associated protein 39 homolog)
- lst-4 (PX domain-containing protein;Sorting nexin lst-4)
- piki-1 (Phosphatidylinositol 3-kinase piki-1)
- atg-9 (Autophagy-related protein 9)
- lgg-2 (Protein lgg;Protein lgg-2)
- dyn-1 (Dynamin)
- daf-2 (Insulin-like receptor subunit beta;Protein kinase domain-containing protein;receptor protein-tyrosine kinase)
- tbc-2 (PH domain-containing protein)
- daf-16 (Forkhead box protein O)
- rab-10 (Ras-related protein Rab-10)
- mtm-3 (Phosphatidylinositol-3,5-bisphosphate 3-phosphatase MTMR3)
- mtm-1 (Phosphatidylinositol-3,5-bisphosphate 3-phosphatase mtm-1)
- ced-1 (Cell death abnormality protein 1)
- snx-1 (PX domain-containing protein)
- dnc-1 (Dynactin subunit 1;Dynein associated protein domain-containing protein)
- rab-5 (small monomeric GTPase)
- bec-1 (Beclin homolog)
- vps-18 (Vacuolar protein sorting-associated protein 18 homolog)
- unc-108 (Ras-related protein Rab-2)
- cpl-1 (Cathepsin L-like)
- sand-1 (Vacuolar fusion protein MON1 homolog)
- lgg-1 (Protein lgg-1)
